Organism: Mus musculus
Source: miEAA, miRWalk GO mature

microRNAs (15):
- mmu-miR-30e-5p
- mmu-miR-503-5p
- mmu-miR-362-5p
- mmu-miR-758-3p
- mmu-miR-1a-3p
- mmu-let-7b-5p
- mmu-miR-425-5p
- mmu-miR-223-3p
- mmu-miR-324-3p
- mmu-miR-133a-3p
- mmu-miR-15a-5p
- mmu-miR-34a-5p
- mmu-miR-146a-5p
- mmu-miR-7b-5p
- mmu-miR-466h-5p

microRNA set: GO0060740 prostate gland epithelium morphogenesis
